gga-miR-1663-5p
Gallus gallus, miRDB v6.0

Method: targets predicted by MirTarget, scored from 50 to 100; a score above 80 is most likely real

Predicted targets, score 80 to 90 (46):
TAB2, DERL2, ASXL3, ADAP1L, ANKS1B, NOVA1, BAZ2B, INSIG2, TMX3, VWA9, PLPPR4, PSMA1, USE1, OSBPL9, TOR2A, VSNL1, LARP6, DCLRE1B, MAOB, HMBS, SYNCRIP, MYL10, HOOK1, USP3, MOCS1,
ADAM23, HAUS1, CREG1, ADGRL3, B3GALT2, GABRG1, FAM105A, PLK4, KCNA6, SGTB, DNAJA1, NCKAP1, APAF1, SLC6A2, TEAD1, SSU72, GPR78, RRAS, LPCAT1, SLC7A11, TSHZ3

Predicted targets, score 90 to 100 (8):
AKAP1, CUL4B, MEX3A, PCNP, PWP2, RDX, RHOB, TBC1D12

Transcript models since retired from RefSeq, score 80 or more (15):
- XM_004936566
- XM_004940362
- XM_004940702
- XM_015276449
- XM_015276456
- XM_015278953
- XM_015278973
- XM_015284730
- XM_015286512
- XM_015286513
- XM_015289427
- XM_015289428
- XM_015291737
- XM_414903
- XM_420249
